choroidal sclerosis
Xenopus tropicalis, Alliance of Genome Resources disease annotations

Identifier: DOID:980
Synonyms: CACD; CACD1; central areolar choroidal dystrophy; central areolar choroidal dystrophy 1; central areolar choroidal sclerosis; choroidal degenerations
Parent terms: is a choroid disease; is a eye degenerative disease
Child terms with annotated genes: hereditary choroidal atrophy (1)
Evidence codes: IEA electronic annotation

Associated genes (2):
- gucy2d (guanylate cyclase 2D, membrane (retina-specific)): implicated via orthology, IEA based on GUCY2D (Hsa)
- prph2l (peripherin 2 like): implicated via orthology, IEA based on PRPH2 (Hsa)
